# CD8+ Central Memory T 1 CL0000909

Organism: Homo sapiens
Source: Enrichr library Azimuth Cell Types 2021
Set type: marker genes of a cell type
Resource: https://azimuth.hubmapconsortium.org/

Genes (10):
CCL5 CD8A CD8B DUSP2 IL7R ITGB1 LINC01871 LYAR NELL2 SELL
